mosaic variegated aneuploidy syndrome 1
Rattus norvegicus, Alliance of Genome Resources disease annotations

A mosaic variegated aneuploidy syndrome that is characterized by slow growth before and after birth, shorter than average height, unusually small head size, and an increased risk of developing cancer in childhood, and that has material basis in homozygous or compound heterozygous mutation in the BUB1B gene on chromosome 15q15.

Identifier: DOID:0080141
Synonyms: chromosomal mosaicism due to mitotic instability; instability mitotic non disjunction syndrome; MVA1; MVA syndrome
Parent terms: is a autosomal recessive disease; is a mosaic variegated aneuploidy syndrome
Evidence codes: IEA electronic annotation

Associated genes (1):
- Bub1b (BUB1 mitotic checkpoint serine/threonine kinase B): implicated via orthology, IEA based on BUB1B (Hsa), Bub1b (Mmu)
